# regulation of blood circulation

Organism: Sus scrofa
Source: Gene Ontology annotations
Aspect: biological process
Evidence codes: IEA electronic annotation

Any process that modulates the frequency, rate or extent of blood circulation.

Genes annotated directly (1):
- NOS1 (nitric oxide synthase 1): involved in, IEA

Further genes annotated to more specific terms (107):
- ACE (angiotensin I converting enzyme)
- ACE2 (angiotensin converting enzyme 2)
- ADM (adrenomedullin)
- ADM2 (adrenomedullin 2)
- ADM5 (adrenomedullin 5 (putative))
- ADRA1A (adrenoceptor alpha 1A)
- ADRA1B (adrenoceptor alpha 1B)
- ADRA1D (adrenoceptor alpha 1D)
- ADRA2A (adrenoceptor alpha 2A)
- ADRA2B (adrenoceptor alpha 2B)
- ADRA2C (adrenoceptor alpha 2C)
- ADRB1 (adrenoceptor beta 1)
- ADRB2 (adrenoceptor beta 2)
- ADRB3 (adrenoceptor beta 3)
- AGER (advanced glycosylation end-product specific receptor)
- AGT (angiotensinogen)
- AGTR1 (angiotensin II receptor type 1)
- AKAP9 (A-kinase anchoring protein 9)
- ANK2 (ankyrin 2)
- ATP1A2 (ATPase Na+/K+ transporting subunit alpha 2)
- ATP1B1 (ATPase Na+/K+ transporting subunit beta 1)
- ATP2A2 (ATPase sarcoplasmic/endoplasmic reticulum Ca2+ transporting 2)
- ATP2B1 (ATPase plasma membrane Ca2+ transporting 1)
- ATP2B4 (ATPase plasma membrane Ca2+ transporting 4)
- AVP (vasopressin)
- AVPR1A (vasopressin receptor 1A)
- AVPR1B (vasopressin receptor 1B)
- AVPR2 (vasopressin receptor 2)
- BMP10 (bone morphogenetic protein 10)
- CACNA1C (calcium voltage-gated channel subunit alpha1 C)
- CACNA2D1 (calcium voltage-gated channel auxiliary subunit alpha2delta 1)
- CALHM5 (calcium homeostasis modulator family member 5)
- CASQ2 (calsequestrin 2)
- CAV3 (caveolin 3)
- CDK5RAP1 (CDK5 regulatory subunit associated protein 1)
- CHRM2 (cholinergic receptor muscarinic 2)
- CLIC2 (chloride intracellular channel 2)
- CTNNA3 (catenin alpha 3)
- DMPK (DM1 protein kinase)
- DOCK5 (dedicator of cytokinesis 5)
- DSC2 (desmocollin 2)
- DSP (desmoplakin)
- EDN1 (endothelin 1)
- EDN2 (endothelin 2)
- EDN3 (endothelin 3)
- EDNRA (endothelin receptor type A)
- EDNRB (endothelin receptor type B)
- F2R (coagulation factor II thrombin receptor)
- F2RL1 (F2R like trypsin receptor 1)
- FGG (fibrinogen gamma chain)
- FKBP1A (FKBP prolyl isomerase 1A)
- FKBP1B (FKBP prolyl isomerase 1B)
- GCH1 (GTP cyclohydrolase 1)
- GJA5 (gap junction protein alpha 5)
- GJC1 (gap junction protein gamma 1)
- GRK2 (G protein-coupled receptor kinase 2)
- GSK3A (glycogen synthase kinase 3 alpha)
- HCN4 (hyperpolarization activated cyclic nucleotide gated potassium channel 4)
- HRC (histidine rich calcium binding protein)
- HRH1 (histamine receptor H1)
- HRH2 (histamine receptor H2)
- HTR1A (5-hydroxytryptamine receptor 1A)
- ITGB1 (integrin subunit beta 1)
- JUP (junction plakoglobin)
- KCNE1 (potassium voltage-gated channel subfamily E regulatory subunit 1)
- KCNE2 (potassium voltage-gated channel subfamily E regulatory subunit 2)
- KCNE4 (potassium voltage-gated channel subfamily E regulatory subunit 4)
- KCNE5 (potassium voltage-gated channel subfamily E regulatory subunit 5)
- KCNJ2 (potassium inwardly rectifying channel subfamily J member 2)
- KCNJ5 (potassium inwardly rectifying channel subfamily J member 5)
- KCNQ1 (potassium voltage-gated channel subfamily Q member 1)
- MIR92A-1 (microRNA mir-92a-1)
- MYL3 (myosin light chain 3)
- MYL4 (myosin light chain 4)
- MYLK (myosin light chain kinase)
- NPPA (natriuretic peptide A)
- OXTR (oxytocin receptor)
- P2RX4 (purinergic receptor P2X 4)
- PKP2 (plakophilin 2)
- PLN (phospholamban)
- RANGRF (RAN guanine nucleotide release factor)
- RGS2 (regulator of G protein signaling 2)
- RNF207 (ring finger protein 207)
- RNLS (renalase, FAD dependent amine oxidase)
- RYR2 (ryanodine receptor 2)
- S100A1 (S100 calcium binding protein A1)
- SCN10A (sodium voltage-gated channel alpha subunit 10)
- SCN1B (sodium voltage-gated channel beta subunit 1)
- SCN2B (sodium voltage-gated channel beta subunit 2)
- SCN3B (sodium voltage-gated channel beta subunit 3)
- SCN4B (sodium voltage-gated channel beta subunit 4)
- SCN5A (sodium voltage-gated channel alpha subunit 5)
- SLC1A1 (solute carrier family 1 member 1)
- SLC8A1 (solute carrier family 8 member A1)
- SLC9A1 (solute carrier family 9 member A1)
- SMAD7 (SMAD family member 7)
- SRC (SRC proto-oncogene, non-receptor tyrosine kinase)
- SRI (sorcin)
- SVEP1 (sushi, von Willebrand factor type A, EGF and pentraxin domain containing 1)
- TBXA2R (thromboxane A2 receptor)
- TGFB2 (transforming growth factor beta 2)
- TMEM161B (transmembrane protein 161B)
- TNNI3 (troponin I3, cardiac type)
- TNNI3K (TNNI3 interacting kinase)
- TNNT2 (troponin T2, cardiac type)
- TRPM4 (transient receptor potential cation channel subfamily M member 4)
- ZDHHC21 (zinc finger DHHC-type palmitoyltransferase 21)

Identifier: GO:1903522
Parent terms: is a regulation of system process
Regulates: regulates blood circulation
Child terms with annotated genes: regulation of heart contraction (81); regulation of vasoconstriction (30); negative regulation of blood circulation (7); positive regulation of blood circulation (16)
